eye pigment granule organization
Danio rerio, Gene Ontology annotations

A process that is carried out at the cellular level which results in the assembly, arrangement of constituent parts, or disassembly of intracellular pigment storage granules in the eye.

Identifier: GO:0008057
Synonyms: eye pigment granule organisation
Parent terms: is a pigment granule organization
Aspect: biological process
Evidence codes: IMP mutant phenotype

Genes annotated directly (2):
- atp6v0d1 (ATPase H+ transporting V0 subunit d1): acts upstream of or within, IMP PMID:18836173
- atp6ap1b (ATPase H+ transporting accessory protein 1b): acts upstream of or within, IMP PMID:18836173
